Dbndd2
Mus musculus, miEAA, miRTarBase mature

microRNAs (3):
mmu-miR-340-5p, mmu-miR-1958, mmu-miR-129-5p
